Organism: Homo sapiens
Source: Enrichr library PFOCR Pathways 2023
Set type: genes read from a pathway figure of a published paper
Resource: https://pfocr.wikipathways.org/

Genes (9):
- IRAK1 (interleukin 1 receptor associated kinase 1)
- IRAK4 (interleukin 1 receptor associated kinase 4)
- MAL (mal, T cell differentiation protein (MAL blood group))
- MYD88 (MYD88 innate immune signal transduction adaptor)
- SARM1 (sterile alpha and TIR motif containing 1)
- TAB1 (TGF-beta activated kinase 1 (MAP3K7) binding protein 1)
- TAB2 (TGF-beta activated kinase 1 (MAP3K7) binding protein 2)
- TAP1 (transporter 1, ATP binding cassette subfamily B member)
- TRAF6 (TNF receptor associated factor 6)

Gene list: PMC3517549 F5
Study: PMC3517549
